CCT3
Saccharomyces cerevisiae, YeastEnrichr library PPI Hubs BioGRID 2018

Set type: interaction partners of the named gene

Genes (109):
ACT1, ARP2, BCH1, BNA7, BRE5, BUL2, CAB3, CAF4, CCC1, CCT2, CCT3, CCT4, CCT5, CCT6, CCT7, CCT8, CDC10, CDC11, CDC12, CDC20, CDC3, CDC55, CDH1, CIR2, CMR1,
COX15, CSE4, CSH1, CUZ1, DHH1, DOP1, DPH1, DYN1, EAF5, EAP1, EDC3, EFT2, ENP2, FAP1, FRS2, GCN5, GRR1, HHF1, HHF2, HHT1, HHT2, HOG1, HSH155, HSP104, HSP60,
IRC10, MNN1, MOH1, MRK1, MYO4, NDC80, PDX1, PEX25, PEX7, PIF1, PLP1, PLP2, PPH3, PSF3, PTK1, PWP1, RAD24, RPB7, RPD3, RPG1, RPL23A, RPL36A, RPN1, RPN10, RPN11,
RPT5, RSR1, RTT102, RVB1, RVB2, SBP1, SET1, SEY1, SHS1, SIT4, SLA2, SOF1, SPB4, SPC34, SPT7, SPT8, SSB2, STE4, SWI3, TAF5, TCP1, TIF4631, TOM1, TUB2, UBP3,
UBP8, UTP7, VAM6, VAR1, VID27, WTM1, YCF1, YKU80, YRR1
